# 5'-(N(7)-methyl 5'-triphosphoguanosine)-[mRNA] diphosphatase activity

Organism: Mus musculus
Source: Gene Ontology annotations
Aspect: molecular function
Evidence codes: IDA direct assay; IEA electronic annotation; ISO sequence orthology; ISS sequence or structural similarity; NAS non-traceable author statement

Catalysis of the reaction: a 5'-end (N2,N2,N7-trimethyl 5'-triphosphoguanosine)-ribonucleoside in mRNA + H2O = a 5'-end diphospho-ribonucleoside in mRNA + 2 H+ + N7-methyl-GMP. Can also use (N7-methyl 5'-triphosphoguanosine)-ribonucleoside in mRNA as a substrate.

Genes annotated directly (2):
- Nudt3 (nudix hydrolase 3): enables, IDA PMID:23353937; IEA; ISO
- Dcps (decapping enzyme, scavenger): enables, IEA; ISS; ISO

Complexes and other annotated entities (1):
- Dcps decapping scavenger complex: enables, NAS PMID:15068804

Identifier: GO:0140932
Synonyms: m(7)GpppN m(7)GMP phosphohydrolase activity; m(7)GpppX diphosphatase activity; m(7)GpppX pyrophosphatase activity
Parent terms: is a pyrophosphatase activity
